Organism: Homo sapiens
Source: Harmonizome dataset COSMIC Cell Line Gene CNV Profiles
Set type: cell line
Association: gene-cell line associations by copy number variation of gene across cell lines
Measurement: copy number variation by microarray

High copy number (78):
TNFAIP6, RND3, SLC4A10, AHCTF1P1, MIR4773-1, MIR4773-2, RBM43, NMI, SRGAP2C, C4BPA, C4BPB, EIF2D, YOD1, DYRK3, PFKFB2, IKBKE, RASSF5, IL24, C1orf116, CR2, CR1, CD46, SRGAP2, MIR29C, MAPKAPK2,
CHIT1, PIGR, CTSE, AVPR1B, IL20, RHEX, BTG2, IL19, CD55, IL10, CR1L, FCMR, FCAMR, REN, SNORD95, PLEKHA6, PPP1R15B, FMOD, NFASC, ETNK2, KISS1, LRRN2, LINC00628, GOLT1A, PIK3C2B,
MDM4, OPTC, SNRPE, ZBED6, LINC00260, ATP2B4, LINC00303, ZC3H11A, LAX1, SNORA77, PRELP, SOX13, ITGB6, PLA2R1, LY75, MARCHF7, CD302, LY75-CD302, GPD2, CCDC148, UPP2, CCDC148-AS1, CYTIP, PKP4, ACVR1C,
RBMS1, ACVR1, MIR4785

Low copy number (21):
- CD164 (CD164 molecule)
- DEPDC5 (DEP domain containing 5, GATOR1 subcomplex subunit)
- GPR19 (G protein-coupled receptor 19)
- CDKN1B (cyclin dependent kinase inhibitor 1B)
- APOLD1 (apolipoprotein L domain containing 1)
- DDX47 (DEAD-box helicase 47)
- FOXK2 (forkhead box K2)
- LOC100996634
- ARMC2 (armadillo repeat containing 2)
- CEP57L1 (centrosomal protein 57 like 1)
- CCDC162P (coiled-coil domain containing 162, pseudogene)
- SEC63 (SEC63 protein translocation regulator)
- OSTM1 (osteoclastogenesis associated transmembrane protein 1)
- SCML4 (Scm polycomb group protein like 4)
- LINC00222 (long independently transcribed non-coding RNA 222)
- NR2E1 (nuclear receptor subfamily 2 group E member 1)
- SESN1 (sestrin 1)
- CREBL2 (cAMP responsive element binding protein like 2)
- FOXO3 (forkhead box O3)
- AFG1L (AFG1 like ATPase)
- SNX3 (sorting nexin 3)

Gene list: MRK-NU-1
Human mammary gland carcinoma cell line, established from a 46 years old female. (BRENDA Tissue and Enzyme Source Ontology, BTO_0003679)
